Organism: Homo sapiens
Source: miEAA, miRPathDB GO Biological process mature

microRNAs (9):
hsa-miR-100-5p hsa-miR-187-3p hsa-miR-192-5p hsa-miR-193b-3p hsa-miR-215-5p hsa-miR-34a-5p hsa-miR-374c-3p hsa-miR-484 hsa-miR-503-3p

microRNA set: DNA recombination
